Organism: Homo sapiens
Source: Harmonizome dataset GO Biological Process Annotations 2025
Set type: biological process
Association: gene-biological process associations from curated gene annotations
Measurement: association by literature curation

Genes (10):
DENR, DHX29, EIF2D, EIF2S2, EIF2S3, EIF2S3B, EIF4B, EIF4H, MCTS1, MCTS2

Gene list: formation of translation preinitiation complex
The joining of the small ribosomal subunit, ternary complex, and mRNA. (Gene Ontology, GO_0001731)
Link: http://amigo.geneontology.org/amigo/term/GO:0001731
